# positive regulation of vascular endothelial growth factor production

Organism: Canis lupus familiaris
Source: Gene Ontology annotations
Aspect: biological process
Evidence codes: IBA biological aspect of ancestor; IEA electronic annotation

Any process that increases or activates the frequency, rate, or extent of production of vascular endothelial growth factor.

Genes annotated directly (1):
- CXCL17 (C-X-C motif chemokine ligand 17): involved in, IBA; IEA

Genes annotated directly: involved in, IEA (18):
IL1B, C5, GATA4, ARNT, C3AR1, ISL1, C5AR1, HPSE, IL6, CCBE1, ATF4, EIF2AK3, RELA, HIF1A, C3, SULF1, SULF2, BRCA1

Identifier: GO:0010575
Parent terms: is a positive regulation of cytokine production; is a regulation of vascular endothelial growth factor production
Regulates: positively regulates vascular endothelial growth factor production
